Gene set: purine-containing compound biosynthetic process
Species: Homo sapiens
Database: Harmonizome dataset GO Biological Process Annotations 2015
Description: The chemical reactions and pathways resulting in the formation of a purine-containing compound, i.e. any compound that contains purine or a formal derivative thereof. (Gene Ontology, GO_0072522)
Link: http://amigo.geneontology.org/amigo/term/GO:0072522
Set type: biological process

Genes (134):
ACACA ACACB ACOT7 ADA ADA2 ADCY1 ADCY10 ADCY2 ADCY3 ADCY4 ADCY5 ADCY6 ADCY7 ADCY8 ADCY9 ADK ADM ADORA2A ADSL ADSS1 ADSS2 AK1 AK2 AK3 AK5
AK9 ALDOA AMD1 AMPD1 AMPD2 AMPD3 APRT AQP1 ATIC ATP5F1A ATP5F1B ATP5F1C ATP5F1D ATP5F1E ATP5MC1 ATP5MC2 ATP5MC3 ATP5ME ATP5MF ATP5MG ATP5MGL ATP5PB ATP5PD ATP5PF ATP5PO
ATP6V0A1 ATP6V0A2 ATP6V0A4 CALCRL CHCHD10 COASY DCAKD DCK DGUOK DMAC2L GART GMPR GMPR2 GMPS GUCA2B GUCY1A1 GUCY1A2 GUCY1B1 GUCY2C GUCY2D GUCY2F GUK1 HPRT1 HTR2B HTR2C
IMPDH1 IMPDH2 LDHC MAPDA MAT1A MAT2A MAT2B MT-ATP6 MT-ATP8 MTAP MTHFD1 MTHFD2L NIPSNAP2 NME1 NME3 NME4 NME5 NME6 NME7 NME8 NME9 NPPA NPPB NPPC NPR1
NPR2 NT5E PAICS PANK1 PANK2 PANK3 PANK4 PAPSS1 PAPSS2 PFAS PKLR PNP PPAT PPCDC PPCS PRKAG2 PRPS1 PRPS2 PRTFDC1 RAMP2 RP2 SHMT1 SLC25A13 SLC26A1 SLC26A2
SLC35B2 SLC35B3 STOML2 SURF1 TAAR1 TCIRG1 TGFB1 UCN2 VPS9D1
